# PMC7300268 F1

Organism: Homo sapiens
Source: Enrichr library PFOCR Pathways 2023
Set type: genes read from a pathway figure of a published paper
Resource: https://pfocr.wikipathways.org/

Genes (21):
VGLL4, AXL, MYC, TAFAZZIN, NUAK2, SAV1, LATS2, CDK1, RHOA, NF2, PTPN14, CCN1, CCND1, LATS1, BIRC5, TIAM1, AMOT, NLK, STK25, MARK4, MST1

Study: PMC7300268
